# MAP kinase kinase activity

Organism: Candida albicans SC5314
Source: Gene Ontology annotations
Aspect: molecular function
Evidence codes: IBA biological aspect of ancestor; IEA electronic annotation; IGI genetic interaction; IMP mutant phenotype; ISS sequence or structural similarity

Catalysis of the concomitant phosphorylation of threonine (T) and tyrosine (Y) residues in a T-X-Y motif in the activation loop of a MAP kinase (MAPK) substrate.

Genes annotated directly (3):
- HST7 (mitogen-activated protein kinase kinase): enables, IGI with SGD:S000002318 PMID:8544826; IGI with SGD:S000002318 PMID:8917572; ISS PMID:8544826; IBA
- MKK2 (mitogen-activated protein kinase kinase): enables, IEA; IBA
- PBS2 (mitogen-activated protein kinase kinase): enables, IMP PMID:15817773; ISS PMID:15817773; IBA

Identifier: GO:0004708
Synonyms: ERK activator kinase activity; MAPK activator activity; MAPKK activity
Parent terms: is a protein serine/threonine/tyrosine kinase activity
